corticotropin hormone secreting cell differentiation
Homo sapiens, Gene Ontology annotations

The process in which a relatively unspecialized cell acquires specialized structural and/or functional features of a corticotropic hormone secreting cell. An corticotropic hormone secreting cell is a basophil cell of the anterior pituitary that produces corticotropin.

Identifier: GO:0060128
Synonyms: adrenocorticotrophic hormone secreting cell differentiation; adrenocorticotropic hormone secreting cell differentiation; corticotrope differentiation; corticotroph differentiation
Parent terms: is a cell differentiation; part of adenohypophysis development
Aspect: biological process
Evidence codes: ISS sequence or structural similarity

Genes annotated directly (1):
- BMP2 (bone morphogenetic protein 2): involved in, ISS
